Organism: Danio rerio
Source: Gene Ontology annotations
Aspect: cellular component
Evidence codes: IBA biological aspect of ancestor; IEA electronic annotation; ISS sequence or structural similarity

Genes annotated directly (3):
- smn1 (survival of motor neuron 1, telomeric): is active in, IBA | located in, ISS; IEA
- gemin2 (gem nuclear organelle associated protein 2): located in, IEA
- gemin6 (gem nuclear organelle associated protein 6): located in, IEA

GO term: Gemini of Cajal bodies
Nuclear bodies frequently found near or associated with Cajal bodies (also called coiled bodies or CBs). Gemini of coiled bodies, or 'gems', are similar in size and shape to CBs, and often indistinguishable under the microscope. Unlike CBs, gems do not contain small nuclear ribonucleoproteins (snRNPs); they contain a protein called survivor of motor neurons (SMN) whose function relates to snRNP biogenesis. Gems are believed to assist CBs in snRNP biogenesis, and to play a role in the etiology of spinal muscular atrophy (SMA).
Identifier: GO:0097504
Synonyms: Gemini of coiled bodies; Gems
Parent terms: is a nuclear body
